molybdopterin-synthase sulfurtransferase activity
Aspergillus nidulans FGSC A4, Gene Ontology annotations

Catalysis of the reaction: [Molybdopterin-synthase sulfur-carrier protein]-Gly-Gly-AMP + [cysteine desulfurase]-S-sulfanyl-L-cysteine = AMP [molybdopterin-synthase sulfur-carrier protein]-Gly-NH-CH(2)-C(O)SH + cysteine desulfurase.

Identifier: GO:0061604
Parent terms: is a sulfurtransferase activity
Aspect: molecular function
Evidence codes: IEA electronic annotation

Genes annotated directly (1):
- uba4: enables, IEA
